Vacuole
Homo sapiens, Enrichr library Jensen COMPARTMENTS

Set type: proteins located in a subcellular compartment
Resource: http://compartments.jensenlab.org/

Genes (1178):
ABCA2, ABCA5, ABCA7, ABCB6, ABCB9, ABCC10, ABCD4, ABCG1, ACAN, ACAP1, ACAP2, ACE, ACKR1, ACKR2, ACKR3, ACKR4, ACP2, ACP3, ACP5, ACR, ADA, ADAM30, ADAM8, ADCYAP1R1, ADRA2C,
ADRB1, ADRB2, AGA, AGRN, AHNAK, AKR1B1, AKR1B10, AKT2, ALS2, AMBRA1, AMN, AMOTL2, ANGPTL3, ANK3, ANKFY1, ANKRD13A, ANKRD13B, ANKRD13D, ANKRD27, ANKRD50, ANPEP, ANTXR1, ANTXR2, ANXA1, ANXA11,
ANXA2, ANXA6, ANXA8, ANXA8L1, AOC3, AP1AR, AP1B1, AP1G1, AP1G2, AP1M1, AP1M2, AP1S1, AP1S2, AP1S3, AP2A1, AP2A2, AP2B1, AP2M1, AP2S1, AP3B1, AP3D1, AP3M1, AP4B1, AP4E1, AP4M1,
AP4S1, AP5B1, AP5M1, AP5S1, APOA1, APOA2, APOA4, APOB, APOC2, APOC3, APOE, APP, APPL1, APPL2, AQP2, ARC, ARF1, ARF6, ARFGEF2, ARHGAP32, ARHGAP44, ARHGEF7, ARL8A, ARL8B, ARPC2,
ARRB1, ARRDC3, ARRDC4, ARSA, ARSB, ARSD, ARSG, ASAH1, ASS1, ASTN1, ASTN2, ATG14, ATG16L1, ATG16L2, ATG5, ATG9A, ATP11A, ATP11B, ATP11C, ATP13A2, ATP1A1, ATP1A2, ATP6AP1, ATP6V0A1, ATP6V0A2,
ATP6V0A4, ATP6V0B, ATP6V0C, ATP6V0D1, ATP6V0D2, ATP6V0E1, ATP6V0E2, ATP6V1A, ATP6V1B1, ATP6V1B2, ATP6V1C1, ATP6V1C2, ATP6V1D, ATP6V1E1, ATP6V1F, ATP6V1G1, ATP6V1G2, ATP6V1G3, ATP6V1H, ATP7A, ATP7B, ATP8A2, ATP9A, ATP9B, ATRAID,
AVL9, AVPR1A, AVPR1B, AVPR2, AZU1, B2M, BACE1, BACE2, BCAN, BCL10, BDKRB2, BECN1, BET1L, BGN, BIRC6, BLOC1S1, BLOC1S2, BLOC1S6, BOK, BORCS5, BORCS6, BORCS7, BORCS8, BORCS8-MEF2B, BST2,
BTK, C1orf210, C3W5P5, C9orf72, CALCOCO2, CALCRL, CAPN1, CAPN2, CARMIL1, CARMIL2, CAT, CAV1, CBLIF, CCDC120, CCDC154, CCDC22, CCDC93, CCR5, CCZ1, CCZ1B, CD14, CD164, CD1A, CD1B, CD1C,
CD1D, CD1E, CD207, CD300LG, CD320, CD34, CD4, CD63, CD68, CD74, CD79A, CD8B, CDC42, CDH1, CDK2, CDKN1B, CFTR, CHGA, CHID1, CHIT1, CHMP1A, CHMP1B, CHMP2A, CHMP2B, CHMP3,
CHMP4A, CHMP4B, CHMP4C, CHMP5, CHMP6, CHMP7, CLCN3, CLCN4, CLCN5, CLCN6, CLCN7, CLEC16A, CLEC18A, CLEC18B, CLEC18C, CLIP1, CLIP3, CLN3, CLN5, CLTA, CLTC, CLTCL1, CLVS1, CLVS2, CNTNAP2,
COL6A1, COMMD1, CORO1A, CP, CPA2, CPLX2, CPNE6, CPQ, CPTP, CRHBP, CRHR1, CRKL, CSPG4, CSPG5, CST3, CTBS, CTNS, CTSA, CTSB, CTSC, CTSD, CTSE, CTSF, CTSH, CTSK,
CTSL, CTSO, CTSS, CTSV, CTSW, CTSZ, CUBN, CXCR2, CXCR4, CYB561A3, CYBA, CYLC1, CYTIP, DAB2, DAGLB, DAPK2, DBNL, DCN, DCSTAMP, DDIT3, DEFA1, DEFA1B, DEFA3, DEFA4, DENND6A,
DENND6B, DEPDC5, DERL1, DERL2, DGKH, DIAPH2, DIO3, DKK1, DLD, DNAJC13, DNAJC5, DNASE2, DNASE2B, DNER, DNM2, DOC2A, DOP1A, DOP1B, DPP4, DPP7, DRAM1, DRAM2, DTNBP1, DYNC1I1, DYSF,
E9PJC4, ECE1, ECPAS, EEA1, EEF1A1, EEF1A2, EGF, EGFR, EHD1, EHD2, EHD3, EHD4, ELAPOR1, ENGASE, ENPEP, ENPP1, ENTPD4, ENTR1, EPDR1, EPHA3, EPHA4, EPHA8, EPHB1, EPS15, EQTN,
ERBB2, EVA1A, EXOC8, EXPH5, EZR, F2R, F2RL1, FAM21D, FASLG, FCGR1A, FCGR1BP, FCHSD1, FCHSD2, FGD2, FGD5, FGFR4, FIG4, FKBP15, FLCN, FLOT1, FLOT2, FLT1, FMOD, FNBP1, FOLR1,
FRS2, FTH1, FTL, FUCA1, FYCO1, FYN, FZD5, GAA, GABARAP, GABARAPL1, GABARAPL2, GABARAPL3, GALC, GALNS, GALNTL5, GAPVD1, GBA1, GC, GCGR, GDAP2, GFAP, GGA1, GGA2, GGA3, GGH,
GIMAP5, GJA1, GLA, GLB1, GLB1L, GLB1L2, GLB1L3, GLMP, GM2A, GNA11, GNAI1, GNAI3, GNAQ, GNB1, GNB2, GNB4, GNPNAT1, GNS, GOLIM4, GOLPH3, GOPC, GOSR2, GOT1, GPC1, GPC2,
GPC3, GPC4, GPC5, GPC6, GPER1, GPLD1, GPR107, GPR137B, GPR143, GPR161, GRAP2, GRB14, GRB2, GRIA1, GRIP1, GRIPAP1, GUSB, GYG1, GYG2, HAP1, HAVCR2, HCK, HDAC6, HEXA, HEXB,
HFE, HGS, HGSNAT, HLA-A, HLA-B, HLA-C, HLA-DMA, HLA-DMB, HLA-DOA, HLA-DOB, HLA-DPA1, HLA-DPB1, HLA-DQA2, HLA-DRA, HLA-DRB1, HLA-DRB5, HLA-E, HLA-F, HLA-G, HM13, HMGB1, HPS1, HPS4, HPS6, HPSE,
HRG, HSD17B6, HSP90AA1, HSP90AB1, HSPA8, HSPD1, HSPG2, HTR4, HTT, HYAL1, HYAL2, HYAL3, IDS, IDUA, IFI30, IFITM3, IFNAR1, IGF2R, IKBKE, IL15, IL1B, IL4I1, ILRUN, INPP5B, INPP5F,
INS, INSR, IRAK1, IRAK2, IRAK4, IRF7, IRGM, ITGB1, ITM2B, ITM2C, JAK2, KCNE1, KCNE2, KCNH1, KCNJ11, KCNK1, KCNQ1, KDR, KERA, KIAA0319, KIDINS220, KIF13A, KIF16B, KIFC1, KIT,
KREMEN2, KXD1, LAMP1, LAMP2, LAMP3, LAMP5, LAMTOR1, LAMTOR2, LAMTOR3, LAMTOR4, LAMTOR5, LAPTM5, LAT, LAT2, LDLR, LDLRAD4, LDLRAP1, LEPROT, LEPROTL1, LGMN, LHCGR, LIPA, LIPG, LITAF, LLGL1,
LMBRD1, LMTK2, LNPEP, LPAR1, LRAT, LRBA, LRP1, LRP2, LRP6, LRPAP1, LRRK2, LTV1, LUM, LY96, LYN, M6PR, MAGEL2, MAGI2, MAL, MAN2B1, MAN2B2, MAN2C1, MANBA, MAP1LC3A, MAP1LC3B,
MAP1LC3B2, MAP1LC3C, MAP2K1, MAP2K2, MAP3K7, MAPK1, MAPK3, MARCHF1, MARCHF2, MARCHF3, MARCHF8, MARCHF9, MCOLN1, MEAK7, MEFV, MFSD12, MFSD8, MGRN1, MIB2, MICALL1, MICALL2, MIOS, MITD1, MLC1, MMD,
MMGT1, MMP14, MPO, MPZ, MRC1, MRGPRX2, MST1R, MTM1, MTMR2, MTMR4, MTOR, MVB12A, MVB12B, MYD88, MYL11, MYO1B, MYO1D, MYO6, MYO7A, NAAA, NAGA, NAGLU, NAPA, NAPB, NAPG,
NAPSA, NBR1, NCAN, NCF1, NCF2, NCF4, NCOA4, NCSTN, NDFIP1, NDFIP2, NDRG1, NEU1, NEU4, NEURL1B, NF2, NGF, NGFR, NIPA1, NIPA2, NISCH, NMNAT2, NOX1, NPC1, NPC2, NPPA,
NPRL2, NPRL3, NR4A3, NRBF2, NRP1, NSF, NSG1, NSG2, NTRK1, NTRK2, NUCB1, NUMB, OCA2, OCIAD1, OCIAD2, OCRL, OGN, OMD, OPTN, OR2A4, ORAI1, OSBPL11, OSBPL1A, OSBPL7, OSBPL9,
OSTM1, P2RX4, PACSIN1, PACSIN2, PACSIN3, PAK3, PANK1, PARM1, PAX2, PCSK9, PCYOX1, PCYOX1L, PDCD6, PDGFRB, PEBP4, PEG3, PGA3, PGA4, PGA5, PGAP6, PHB1, PHETA1, PHETA2, PI4K2A, PI4KB,
PIK3C3, PIK3CD, PIK3CG, PIK3R4, PIKFYVE, PIP4K2A, PIP4K2B, PIP4K2C, PIP4P1, PIP4P2, PKN1, PLA2G15, PLA2G3, PLA2G4B, PLA2G4E, PLA2G4F, PLBD1, PLBD2, PLD1, PLEKHB2, PLEKHF1, PLEKHF2, PLEKHJ1, PLEKHM1, PLEKHM2,
PLIN3, PMEL, PMEPA1, PML, PNPLA7, PON2, PPT1, PPT2, PRAF2, PRCP, PRDX3, PRDX6, PRELP, PRF1, PRKCI, PRKCZ, PRLR, PRSS16, PRSS57, PSAP, PSAPL1, PSEN1, PTP4A1, PTP4A2, PTP4A3,
PTPN1, PTPN23, PTPRN, RAB10, RAB11A, RAB11B, RAB11FIP1, RAB11FIP2, RAB11FIP3, RAB11FIP4, RAB11FIP5, RAB12, RAB13, RAB14, RAB15, RAB17, RAB1A, RAB21, RAB22A, RAB23, RAB24, RAB27A, RAB27B, RAB29, RAB2A,
RAB31, RAB32, RAB35, RAB38, RAB39A, RAB3A, RAB43, RAB4A, RAB4B, RAB4BP, RAB5A, RAB5B, RAB5C, RAB7A, RAB8A, RAB9A, RABEP1, RABEP2, RABEPK, RABGAP1L, RABGEF1, RAC1, RAMP2, RAMP3, RAN,
RAP1A, RAP1GAP, RAP2A, RAP2B, RAP2C, RAPGEF1, RAPGEF2, RASGEF1B, RASGRP1, RASSF9, RBSN, RCC2, RDH14, REN, REP15, RET, RFFL, RFTN1, RHEB, RHOA, RHOB, RHOD, RHOV, RILP, RIN3,
RMC1, RNASE2, RNASET2, RND2, RNF11, RNF128, RNF13, RNF152, RNF19B, RNF32, RPN2, RPS27A, RPS6KC1, RPTOR, RRAGA, RRAGB, RRAGC, RRAGD, RUBCN, RUFY1, RUSC1, S100A13, S1PR1, SAMD9L, SBF2,
SCAMP2, SCAMP5, SCARB1, SCARB2, SCYL2, SDC1, SDC2, SDC3, SDC4, SDF4, SFTPB, SFTPC, SFTPD, SGK3, SGSH, SH3GL1, SH3GL3, SH3GLB1, SH3TC2, SIAE, SIAH1, SIAH2, SIDT2, SLA, SLA2,
SLC11A1, SLC11A2, SLC12A4, SLC15A3, SLC15A4, SLC17A5, SLC17A8, SLC22A17, SLC26A11, SLC26A7, SLC29A3, SLC2A4, SLC2A8, SLC30A2, SLC30A3, SLC30A4, SLC31A1, SLC31A2, SLC34A1, SLC35D3, SLC35F6, SLC36A1, SLC38A9, SLC39A4, SLC3A1,
SLC40A1, SLC44A2, SLC48A1, SLC49A4, SLC66A1, SLC66A1LP, SLC6A4, SLC7A14, SLC9A6, SLC9A7, SLC9A9, SMPD1, SNAP23, SNAP29, SNAPIN, SNCA, SNF8, SNX1, SNX10, SNX11, SNX12, SNX13, SNX14, SNX16, SNX17,
SNX18, SNX19, SNX2, SNX20, SNX21, SNX25, SNX27, SNX3, SNX30, SNX31, SNX32, SNX33, SNX4, SNX5, SNX6, SNX7, SNX8, SNX9, SOD1, SORL1, SORT1, SPACA3, SPACA7, SPAST, SPG11,
SPG21, SPHK2, SPNS1, SPNS2, SPNS3, SPPL2A, SPPL2C, SPPL3, SQSTM1, SRC, SRGN, SRPX, ST8SIA2, STAM, STAM2, STAMBP, STARD3, STARD3NL, STEAP1, STEAP1B, STEAP2, STEAP3, STEAP4, STK11IP, STMN2,
STS, STX12, STX17, STX3, STX4, STX6, STX7, STX8, STXBP2, SUN2, SYNDIG1, SYT11, SYT3, SYT5, SYT7, SYTL4, TAB1, TAB2, TAB3, TBC1D12, TBC1D14, TBC1D16, TBC1D17, TBC1D25, TBC1D5,
TBK1, TCIRG1, TCN2, TECPR1, TF, TFRC, TGFB2, TGFBR1, TGFBRAP1, TGOLN2, THBD, TIAL1, TICAM1, TICAM2, TJAP1, TLR3, TLR4, TLR7, TLR8, TLR9, TM6SF1, TM9SF1, TM9SF2, TM9SF4, TMBIM1,
TMEM106B, TMEM127, TMEM138, TMEM150A, TMEM150B, TMEM150C, TMEM163, TMEM165, TMEM175, TMEM184A, TMEM192, TMEM208, TMEM230, TMEM59, TMEM63A, TMEM74, TMEM79, TMEM9, TMEM97, TMEM9B, TMUB1, TNF, TNFAIP1, TNFAIP3, TNIK,
TNK2, TOM1, TOM1L1, TP53INP1, TP53INP2, TPCN1, TPCN2, TPP1, TPT1, TRAF3, TRAF6, TRAK1, TRAK2, TRAPPC10, TRIM21, TRIM23, TRIM27, TRIM3, TRIP10, TRPM2, TSC2, TSG101, TSPAN1, TSPAN15, TTPA,
TUBA1A, TUBG1, TUBGCP4, TXNDC5, TYR, TYRP1, UBA52, UBAP1, UBAP1L, UBB, UBC, UBE2D3, UBQLN1, UBQLN2, UBQLN4, ULK1, UNC13D, UNC93B1, USP10, USP4, USP5, USP6, USP8, UTS2R, UVRAG,
VAC14, VAMP3, VAMP4, VAMP5, VAMP7, VAMP8, VASN, VCAM1, VCAN, VIPAS39, VMA21, VMA22, VMP1, VOPP1, VPS16, VPS18, VPS25, VPS26A, VPS26B, VPS26C, VPS28, VPS29, VPS33A, VPS33B, VPS35,
VPS35L, VPS36, VPS37A, VPS37B, VPS37C, VPS37D, VPS39, VPS41, VPS45, VPS4A, VPS4B, VPS50, VPS51, VPS52, VPS53, VPS8, VTA1, VTI1A, VTI1B, WASF2, WASH4P, WASH6P, WASHC2A, WASHC2C, WASHC3,
WASHC4, WASHC5, WDFY1, WDFY2, WDFY3, WDR11, WDR41, WDR44, WDR48, WDR72, WDR83, WIPI1, WLS, WNT3A, YKT6, ZC3HAV1, ZDHHC2, ZFYVE1, ZFYVE16, ZFYVE21, ZFYVE26, ZFYVE27, ZFYVE28, ZFYVE9, ZNRF1,
ZNRF2, ZP2, ZP3
